Relations of Homo sapiens PRCC in curated interaction databases, through Pathway Commons

PRCC interacts with ACTC1 (BioGRID) [PMID 30890647]; BCAM (IntAct/BioGRID) [PMID 28514442, 33961781]; BCAS2 (IntAct/BioGRID) [PMID 28514442, 33961781]; BRME1 (IntAct/BioGRID) [PMID 28514442, 33961781]; CARM1 (IntAct/BioGRID) [PMID 28514442, 33961781]; CBX3 (BioGRID) [PMID 34079125]; CDC5L (IntAct/BioGRID) [PMID 20467437, 29395067]; CDK5 (IntAct/BioGRID) [PMID 27173435]; CEP170P1 (IntAct/BioGRID) [PMID 26496610]; CHORDC1 (IntAct/BioGRID) [PMID 27173435]; COPB1 (BioGRID) [PMID 35831314]; COPZ1 (IntAct/BioGRID) [PMID 27173435]; CRNKL1 (IntAct/BioGRID) [PMID 28514442]; CSNK2A1 (IntAct/BioGRID) [PMID 22113938]; DDA1 (BioGRID) [PMID 37689310]; DHX8 (BioGRID) [PMID 34079125]; DIS3 (IntAct/BioGRID) [PMID 27173435]; DNAJB1 (BioGRID) [PMID 33957083]; DNAJC10 (IntAct/BioGRID) [PMID 30021884]; DRG1 (IntAct/BioGRID) [PMID 27173435]; EGFR (IntAct/BioGRID) [PMID 20029029, 31980649]; ELAVL1 (BioGRID) [PMID 29395067]; EP300 (BioGRID) [PMID 33742100]; ESR2 (BioGRID) [PMID 29509190]; EWSR1 (BioGRID) [PMID 24999758].
PRCC interacts with F11 (IntAct/BioGRID) [PMID 28514442, 33961781]; FAF1 (IntAct/BioGRID) [PMID 28514442]; FKBP9 (IntAct/BioGRID) [PMID 28514442, 33961781]; GORASP2 (IntAct/BioGRID) [PMID 27173435]; H2BC10 (BioGRID) [PMID 34079125]; H2BC4 (BioGRID) [PMID 34079125]; H2BC6 (BioGRID) [PMID 34079125]; H2BC7 (BioGRID) [PMID 34079125]; H2BC8 (BioGRID) [PMID 34079125]; HNF4A (BIND) [PMID 14988562]; HOMER3 (IntAct/BioGRID) [PMID 26871637]; HSF2 (IntAct/BioGRID) [PMID 26496610]; HSPA12A (BioGRID) [PMID 33961781]; HSPA9 (IntAct/BioGRID) [PMID 28514442, 33961781]; IWS1 (IntAct/BioGRID) [PMID 26496610]; LRP8 (IntAct/BioGRID) [PMID 26496610]; LSM2 (IntAct/BioGRID) [PMID 22365833, 29395067]; LSM4 (BioGRID) [PMID 29395067]; MAD2L2 (BioGRID/HPRD) [PMID 11717438]; NAA40 (BioGRID) [PMID 33916271]; NABP2 (BioGRID) [PMID 22939629]; NUP50 (BioGRID) [PMID 34079125]; PCK2 (IntAct/BioGRID) [PMID 26496610]; PIM2 (IntAct/BioGRID) [PMID 26496610]; PLEKHA4 (BioGRID) [PMID 31091453].
PRCC interacts with PLOD3 (BioGRID) [PMID 33961781]; PML (BioGRID) [PMID 34795231]; PPIL2 (IntAct/BioGRID) [PMID 22365833]; PRPF19 (IntAct/BioGRID) [PMID 22365833, 29395067]; PRPF8 (BioGRID) [PMID 34079125]; RBM10 (IntAct/BioGRID) [PMID 22365833]; SARNP (IntAct/BioGRID) [PMID 27173435]; SCYL2 (IntAct/BioGRID) [PMID 27173435]; SEPTIN11 (IntAct/BioGRID) [PMID 27173435]; SEPTIN7 (IntAct/BioGRID) [PMID 27173435]; SF3A2 (IntAct/BioGRID) [PMID 17332742]; SH3GLB1 (IntAct/BioGRID) [PMID 27173435]; SNRNP40 (BioGRID) [PMID 37689310]; SNX27 (BioGRID) [PMID 34315543]; SOD1 (IntAct/BioGRID) [PMID 26496610]; SORT1 (IntAct/BioGRID) [PMID 26496610]; SP7 (IntAct/BioGRID) [PMID 35140242]; SRSF2 (HPRD) [PMID 11313942]; STING1 (IntAct) [PMID 29251827]; SUB1 (IntAct/BioGRID) [PMID 27173435]; TERF2IP (BioGRID) [PMID 34079125]; TIPARP (BioGRID) [PMID 35439318]; TKTL2 (IntAct/BioGRID) [PMID 28514442, 33961781]; TOE1 (IntAct/BioGRID) [PMID 22365833]; TP53BP1 (IntAct/BioGRID) [PMID 29656893].
PRCC interacts with TRIM25 (BioGRID) [PMID 29117863]; TRIM31 (BioGRID) [PMID 34650049]; WRAP73 (IntAct/BioGRID) [PMID 26186194, 28514442, 33961781]; XPO1 (BioGRID) [PMID 26673895]; YWHAZ (IntAct/BioGRID) [PMID 26496610]; ZNF281 (IntAct/BioGRID) [PMID 26496610]; ZRANB1 (BioGRID) [PMID 35944360].